Organism: Homo sapiens
Source: Probes & Drugs

Targets (14):
- MET (MET proto-oncogene, receptor tyrosine kinase): cellular pActivity 5.66
- RET (ret proto-oncogene): cellular pActivity 6.19
- FLT3 (fms related receptor tyrosine kinase 3): biochemical pActivity 7.4; cellular pActivity 7.64
- EGFR (epidermal growth factor receptor): cellular pActivity 5.74
- BMX (BMX non-receptor tyrosine kinase): cellular pActivity 6.55
- HCK (HCK proto-oncogene, Src family tyrosine kinase): cellular pActivity 6.06
- JAK3 (Janus kinase 3): cellular pActivity 5.6
- BTK (Bruton tyrosine kinase): biochemical pActivity 6.38; cellular pActivity 6.72
- LCK (LCK proto-oncogene, Src family tyrosine kinase): cellular pActivity 6.51
- JAK2 (Janus kinase 2): cellular pActivity 6.52
- BLK (BLK proto-oncogene, Src family tyrosine kinase): cellular pActivity 6.03
- JAK1 (Janus kinase 1): cellular pActivity 5.42
- KIT (KIT proto-oncogene, receptor tyrosine kinase): biochemical pActivity 6.25; cellular pActivity 5.72
- PDGFRB (platelet derived growth factor receptor beta): cellular pActivity 6.17

Compound: CHMFL-FLT3-122
